Organism: Homo sapiens
Source: Enrichr library Orphanet Augmented 2021
Set type: genes associated with a disease
Resource: http://www.orphadata.org/

Genes (101):
- FOLR2 (folate receptor beta)
- MGP (matrix Gla protein)
- PLA2G2A (phospholipase A2 group IIA)
- SOX17 (SRY-box transcription factor 17)
- GPIHBP1 (glycosylphosphatidylinositol anchored high density lipoprotein binding protein 1)
- MYOC (myocilin)
- GJA4 (gap junction protein alpha 4)
- PEBP4 (phosphatidylethanolamine binding protein 4)
- FMO2 (flavin containing dimethylaniline monoxygenase 2)
- EMCN (endomucin)
- LCN6 (lipocalin 6)
- CCL14 (C-C motif chemokine ligand 14)
- COX7A1 (cytochrome c oxidase subunit 7A1)
- FHL5 (four and a half LIM domains 5)
- ADGRF5 (adhesion G protein-coupled receptor F5)
- FMOD (fibromodulin)
- MYH11 (myosin heavy chain 11)
- VWF (von Willebrand factor)
- BGN (biglycan)
- RASL12 (RAS like family 12)
- FXYD1 (FXYD domain containing ion transport regulator 1)
- SCARA5 (scavenger receptor class A member 5)
- NOTCH4 (notch receptor 4)
- DES (desmin)
- FAM162B (family with sequence similarity 162 member B)
- RERGL (RERG like)
- SPARCL1 (SPARC like 1)
- LMOD1 (leiomodin 1)
- FRZB (frizzled related protein)
- CASQ2 (calsequestrin 2)
- CD34 (CD34 molecule)
- CCL19 (C-C motif chemokine ligand 19)
- APOD (apolipoprotein D)
- FCN3 (ficolin 3)
- GJA5 (gap junction protein alpha 5)
- PLVAP (plasmalemma vesicle associated protein)
- CCL21 (C-C motif chemokine ligand 21)
- PODN (podocan)
- C1QB (complement C1q B chain)
- OR51E1 (olfactory receptor family 51 subfamily E member 1)
- DLL4 (delta like canonical Notch ligand 4)
- SYNPO2 (synaptopodin 2)
- ADGRL4 (adhesion G protein-coupled receptor L4)
- ARHGEF15 (Rho guanine nucleotide exchange factor 15)
- HSPB6 (heat shock protein family B (small) member 6)
- SELENOP (selenoprotein P)
- C7 (complement C7)
- ECSCR (endothelial cell surface expressed chemotaxis and apoptosis regulator)
- ISLR (immunoglobulin superfamily containing leucine rich repeat)
- DCN (decorin)
- SMOC2 (SPARC related modular calcium binding 2)
- CLEC14A (C-type lectin domain containing 14A)
- HSPB2 (heat shock protein family B (small) member 2)
- OLFML1 (olfactomedin like 1)
- ROBO4 (roundabout guidance receptor 4)
- CILP (cartilage intermediate layer protein)
- CRYAB (crystallin alpha B)
- LUM (lumican)
- ACVRL1 (activin A receptor like type 1)
- ACKR1 (atypical chemokine receptor 1 (Duffy blood group))
- AOC3 (amine oxidase copper containing 3)
- ASPN (asporin)
- MYL3 (myosin light chain 3)
- COX4I2 (cytochrome c oxidase subunit 4I2)
- C1QC (complement C1q C chain)
- MMRN2 (multimerin 2)
- CLDN5 (claudin 5)
- C1S (complement C1s)
- LYVE1 (lymphatic vessel endothelial hyaluronan receptor 1)
- RAMP2 (receptor activity modifying protein 2)
- TDRD10 (tudor domain containing 10)
- COL15A1 (collagen type XV alpha 1 chain)
- C14orf180 (chromosome 14 open reading frame 180)
- CXCL12 (C-X-C motif chemokine ligand 12)
- SELE (selectin E)
- CLEC3B (C-type lectin domain family 3 member B)
- REM1 (RRAD and GEM like GTPase 1)
- MEOX2 (mesenchyme homeobox 2)
- KDR (kinase insert domain receptor)
- FOXS1 (forkhead box S1)
- ADAMTSL2 (ADAMTS like 2)
- RGS5 (regulator of G protein signaling 5)
- PRELP (proline and arginine rich end leucine rich repeat protein)
- C1QTNF5 (C1q and TNF related 5)
- CYYR1 (cysteine and tyrosine rich 1)
- ITIH5 (inter-alpha-trypsin inhibitor heavy chain 5)
- RAMP3 (receptor activity modifying protein 3)
- APLNR (apelin receptor)
- BCL6B (BCL6B transcription repressor)
- SOD3 (superoxide dismutase 3)
- MFAP4 (microfibril associated protein 4)
- C1QA (complement C1q A chain)
- HSPA12B (heat shock protein family A (Hsp70) member 12B)
- DPT (dermatopontin)
- CDH5 (cadherin 5)
- LGI4 (leucine rich repeat LGI family member 4)
- RARRES2 (retinoic acid receptor responder 2)
- AQP1 (aquaporin 1 (Colton blood group))
- FABP4 (fatty acid binding protein 4)
- ADH1B (alcohol dehydrogenase 1B (class I), beta polypeptide)
- RNASE1 (ribonuclease A family member 1, pancreatic)

Gene list: Pancreatic insufficiency-anemia-hyperostosis syndrome ORPHA:199337
